CDK11A (cyclin dependent kinase 11A)
Homo sapiens, KEA3, HIPPIE library

Content: binding partners from HIPPIE

Interacting proteins (69):
- A2M (alpha-2-macroglobulin)
- AP3B1 (adaptor related protein complex 3 subunit beta 1)
- AP4M1 (adaptor related protein complex 4 subunit mu 1)
- ARK2N (arkadia (RNF111) N-terminal like PKA signaling regulator 2N)
- B4GALT1 (beta-1,4-galactosyltransferase 1)
- BCAR1 (BCAR1 scaffold protein, Cas family member)
- CCNL1 (cyclin L1)
- CCNL2 (cyclin L2)
- CCT2 (chaperonin containing TCP1 subunit 2)
- CCT3 (chaperonin containing TCP1 subunit 3)
- CCT4 (chaperonin containing TCP1 subunit 4)
- CCT6A (chaperonin containing TCP1 subunit 6A)
- CCT6B (chaperonin containing TCP1 subunit 6B)
- CDC37 (cell division cycle 37, HSP90 cochaperone)
- CDK11A (cyclin dependent kinase 11A)
- CDK11B (cyclin dependent kinase 11B)
- CHEK2 (checkpoint kinase 2)
- CRNN (cornulin)
- CSNK2A1 (casein kinase 2 alpha 1)
- CSNK2A2 (casein kinase 2 alpha 2)
- CTR9 (CTR9 component of Paf1/RNA polymerase II complex)
- DDB2 (damage specific DNA binding protein 2)
- DPF2 (double PHD fingers 2)
- EIF3F (eukaryotic translation initiation factor 3 subunit F)
- EPS15L1 (epidermal growth factor receptor pathway substrate 15 like 1)
- FKBP5 (FKBP prolyl isomerase 5)
- FOXK2 (forkhead box K2)
- GADD45A (growth arrest and DNA damage inducible alpha)
- HSP90AA1 (heat shock protein 90 alpha family class A member 1)
- HSP90AB1 (heat shock protein 90 alpha family class B member 1)
- IVNS1ABP (influenza virus NS1A binding protein)
- JUN (Jun proto-oncogene, AP-1 transcription factor subunit)
- KPNB1 (karyopherin subunit beta 1)
- LARP7 (La ribonucleoprotein 7, transcriptional regulator)
- LEO1 (LEO1 component of Paf1/RNA polymerase II complex)
- MCM2 (minichromosome maintenance complex component 2)
- MCM4 (minichromosome maintenance complex component 4)
- MCM6 (minichromosome maintenance complex component 6)
- MED4 (mediator complex subunit 4)
- NOLC1 (nucleolar and coiled-body phosphoprotein 1)
- NOP58 (NOP58 ribonucleoprotein)
- NUCLEOLIN (nucleolin multifunctional protein)
- PAK1 (p21 (RAC1) activated kinase 1)
- PDHA1 (pyruvate dehydrogenase E1 subunit alpha 1)
- PELP1 (proline, glutamate and leucine rich protein 1)
- PIN1 (peptidylprolyl cis/trans isomerase, NIMA-interacting 1)
- PRPF40A (pre-mRNA processing factor 40A)
- PSMD1 (proteasome 26S subunit, non-ATPase 1)
- RBM25 (RNA binding motif protein 25)
- RNPS1 (RNA binding protein with serine rich domain 1)
- SAP30BP (SAP30 binding protein)
- SKIC2 (SKI2 subunit of superkiller complex)
- SMAD3 (SMAD family member 3)
- SOX2 (SRY-box transcription factor 2)
- SPAG9 (sperm associated antigen 9)
- SPRR3 (small proline rich protein 3)
- SRSF7 (serine and arginine rich splicing factor 7)
- SUMO2 (small ubiquitin like modifier 2)
- SUPT16H (SPT16 homolog, facilitates chromatin remodeling subunit)
- UHRF2 (ubiquitin like with PHD and ring finger domains 2)
- USP15 (ubiquitin specific peptidase 15)
- WDR47 (WD repeat domain 47)
- ZFP14 (ZFP14 zinc finger protein)
- ZG16B (zymogen granule protein 16B)
- ZNF267 (zinc finger protein 267)
- ZNF33A (zinc finger protein 33A)
- ZNF460 (zinc finger protein 460)
- ZNF510 (zinc finger protein 510)
- ZNF875 (zinc finger protein 875)
